# Alcohol Drinking

Organism: Homo sapiens
Source: Enrichr library PhenGenI Association 2021
Set type: genes mapped to variants associated with a trait
Resource: https://www.ncbi.nlm.nih.gov/gap/phegeni

Genes (151):
RNA5SP176, CARD8, ICE1, WFDC1, TRH-GTG1-9, CTNNA2, ADCY2, FZD10-AS1, PGM1, VN1R29P, FLT1, RNA5SP486, SALL4P1, MYLK, FBP2, ISCA1P3, CBX3P6, DUSP22, EXOC5, TCP1P1, RPS3AP46, ROR1, CLEC3A, AP5M1, FKBP9P1,
TBX5, PARP2, TANK, LINC01239, SLIT1, TOGARAM2, LUM, RPS20P23, RNA5SP23, MIR125B2, RPS2P38, HMGB3P3, AUTS2, ADD1, GLULP5, PPP1R14BP4, CRIPT, SIK3, ADH1B, HMGN2P30, BTBD7P2, NEK4P1, FBXO15, RPS26P6, EPS8L3,
KIF2B, PTGFR, MIPOL1, LINC00578, PCP4, VAT1L, KLB, MARK2P13, HECTD4, MIR548AV, REG3A, CDCA4P1, SLC16A9, NFAT5, TLR10, NAA30, CTNND2, LOC101927845, YRDCP1, MYL2, DYNC2H1, ALDH2, ACTBL2, HFE, KAT2B,
SEC16B, MGAM, SLC26A4, TF, PLCL1, CUX2, LPP, RPL15P22, PDE3A, SGCD, ESRRG, AMMECR1L, RAB4A, CCDC91, B3GAT1, LINC01553, OBI1-AS1, IGSF5, RBM38, MRPL50P4, TRI-AAT11-1, DMRTA1, TRPM8, NLGN4X, ISCA1P2,
RPL36AP23, BRINP2, GCKR, TSHZ2, MIR4785, RNA5SP215, NCOR1P3, IGSF9B, GPR158-AS1, ZNF578, ADRA2A, RPL24P9, NALCN-AS1, RPL7P22, JPH1, TLR1, RPL18P8, FKBP1C, CCNB1IP1, SPATA31C2, LUZP2, MIR3144, MASTL, MOB3B, RPSAP49,
MN1, CCDC63, SAP130, SIPA1L1, LINC00494, DDHD1, TUBBP6, CCDC14, KERA, SLC6A1, KHDRBS2, ZC3H7A, ZNF366, CCDC6, MTND2P20, CICP18, LYPLA1P2, LRRC4C, CTD-2154B17.1, HMGB1P1, LMO1, OAS3, CDH13, SRPRB, SOCS5,
GDA
